Organism: Homo sapiens
Source: Gene Ontology annotations
Aspect: biological process
Evidence codes: IDA direct assay; IEA electronic annotation; ISS sequence or structural similarity

Genes annotated directly (3):
- AKT1 (AKT serine/threonine kinase 1): involved in, IDA PMID:32322062; IDA (part of positive regulation of lipid biosynthetic process) PMID:32322062
- DDRGK1 (DDRGK domain containing 1): involved in, ISS (has input UFM1; occurs in type B pancreatic cell); IEA
- RTN4 (reticulon 4): involved in, IDA (has input RNF41) PMID:27353365

GO term: positive regulation of protein localization to endoplasmic reticulum
Any process that activates or increases the frequency, rate or extent of protein localization to endoplasmic reticulum.
Identifier: GO:1905552
Synonyms: positive regulation of protein localisation in endoplasmic reticulum; positive regulation of protein localization in endoplasmic reticulum; positive regulation of protein localization in ER; up regulation of protein localisation in endoplasmic reticulum; up regulation of protein localization in endoplasmic reticulum; up regulation of protein localization in ER
Parent terms: is a positive regulation of protein localization; is a regulation of protein localization to endoplasmic reticulum
Regulates: positively regulates protein localization to endoplasmic reticulum
